# presynaptic membrane

Organism: Mus musculus
Source: Gene Ontology annotations
Aspect: cellular component
Evidence codes: EXP inferred from experiment; IBA biological aspect of ancestor; IC inferred by curator; IDA direct assay; IEA electronic annotation; IEP expression pattern; IMP mutant phenotype; ISA sequence alignment; ISO sequence orthology; ISS sequence or structural similarity

A specialized area of membrane of the axon terminal that faces the plasma membrane of the neuron or muscle fiber with which the axon terminal establishes a synaptic junction; many synaptic junctions exhibit structural presynaptic characteristics, such as conical, electron-dense internal protrusions, that distinguish it from the remainder of the axon plasma membrane.

Genes annotated directly (117):
- Adam11 (a disintegrin and metallopeptidase domain 11): located in, EXP PMID:26269648; IEA
- Adam23 (a disintegrin and metallopeptidase domain 23): is active in, IDA (part of glutamatergic synapse; part of brain) PMID:20133599; IDA (part of glutamatergic synapse; part of hippocampal formation) PMID:20133599; IBA
- Adcy8 (adenylate cyclase 8): is active in, IDA (part of forebrain) PMID:17335981; IEP (part of forebrain) PMID:17335981 | located in, EXP PMID:18448650; IEA
- Adgrl1 (adhesion G protein-coupled receptor L1): is active in, IBA; ISO | located in, ISS; IEA; ISO
- Ano1 (anoctamin 1, calcium activated chloride channel): is active in, IDA (part of glutamatergic synapse; part of retina) PMID:23840801
- Ano2 (anoctamin 2): is active in, IDA (part of glutamatergic synapse; part of retina) PMID:19474308
- Atp2b1 (ATPase, Ca++ transporting, plasma membrane 1): is active in, IDA (part of photoreceptor ribbon synapse) PMID:19233278; IDA (part of glutamatergic synapse; part of retina) PMID:19233278 | located in, IDA PMID:30862855; IEA
- Atp2b2 (ATPase, Ca++ transporting, plasma membrane 2): is active in, IDA (part of photoreceptor ribbon synapse) PMID:19233278; IDA (part of glutamatergic synapse; part of retina) PMID:19233278 | located in, IEA
- Cacna1e (calcium channel, voltage-dependent, R type, alpha 1E subunit): is active in, IDA (part of midbrain) PMID:23015445; IDA (part of hippocampal formation) PMID:23015445
- Cadm1 (cell adhesion molecule 1): is active in, IDA (part of Schaffer collateral - CA1 synapse) PMID:26687224
- Cadm3 (cell adhesion molecule 3): is active in, IDA (part of parallel fiber to Purkinje cell synapse) PMID:15741237; IDA (part of brain) PMID:15741237; IBA
- Cadps2 (Ca2+-dependent activator protein for secretion 2): located in, IDA (part of purkinje fiber) PMID:14715936
- Cdh9 (cadherin 9): is active in, IDA (part of hippocampal mossy fiber to CA3 synapse) PMID:21867881; IMP (part of hippocampal mossy fiber to CA3 synapse) PMID:21867881 | located in, ISO
- Chrna4 (cholinergic receptor, nicotinic, alpha polypeptide 4): is active in, IDA (part of striatum) PMID:24607281; IEP (part of striatum) PMID:24607281; IDA (part of dopaminergic synapse; part of striatum) PMID:29114204; IMP (part of dopaminergic synapse; part of striatum) PMID:29114204; 1 more | located in, ISS; ISO
- Chrna6 (cholinergic receptor, nicotinic, alpha polypeptide 6): is active in, IDA PMID:22836257; IDA (part of striatum) PMID:24607281; IEP (part of striatum) PMID:24607281; ISO
- Chrna7 (cholinergic receptor, nicotinic, alpha polypeptide 7): is active in, IDA (part of striatum) PMID:24607281; IEP (part of striatum) PMID:24607281; IBA; ISO | located in, ISO
- Chrnb2 (cholinergic receptor nicotinic beta 2 subunit): is active in, IDA (part of striatum) PMID:24607281; IEP (part of striatum) PMID:24607281; ISO | located in, IEA
- Cnr1 (cannabinoid receptor 1): is active in, IDA (part of glutamatergic synapse; part of hippocampal formation) PMID:27828947; IDA (part of GABA-ergic synapse; part of hippocampal formation) PMID:27828947; IMP (part of glutamatergic synapse; part of hippocampal formation) PMID:27828947; IMP (part of GABA-ergic synapse; part of hippocampal formation) PMID:27828947
- Cntn1 (contactin 1): is active in, IDA (part of cerebellum) PMID:1729438
- Cntn5 (contactin 5): is active in, IDA (part of cerebral cortex) PMID:22285261; IDA (part of hippocampal formation) PMID:22285261; IEP (part of cerebral cortex) PMID:22285261; IEP (part of hippocampal formation) PMID:22285261
- Cntn6 (contactin 6): is active in, IDA (part of parallel fiber to Purkinje cell synapse) PMID:19672956; IEP (part of parallel fiber to Purkinje cell synapse) PMID:19672956
- Cntnap4 (contactin associated protein-like 4): is active in, IDA (part of GABA-ergic synapse; part of cerebral cortex) PMID:24870235; IEP (part of GABA-ergic synapse; part of cerebral cortex) PMID:24870235; IMP (part of GABA-ergic synapse; part of cerebral cortex) PMID:24870235 | located in, IDA PMID:24870235; IEA
- Ctnnb1 (catenin beta 1): is active in, IDA (part of cerebral cortex) PMID:8909549; IDA (part of cerebellum) PMID:8909549
- Cxadr (coxsackie virus and adenovirus receptor): is active in, IDA (part of glutamatergic synapse; part of hippocampal formation) PMID:27629708; IDA (part of GABA-ergic synapse; part of hippocampal formation) PMID:27629708; IEP (part of glutamatergic synapse; part of hippocampal formation) PMID:27629708; IEP (part of GABA-ergic synapse; part of hippocampal formation) PMID:27629708
- Dennd1a (DENN domain containing 1A): located in, IEA; ISO
- Drd1 (dopamine receptor D1): is active in, IDA (part of GABA-ergic synapse; part of striatum) PMID:27035941; ISO
- Drd2 (dopamine receptor D2): is active in, IDA (part of GABA-ergic synapse; part of striatum) PMID:27035941; IBA; ISO; IEA | located in, IEA
- Efnb1 (ephrin B1): is active in, IBA; ISO
- Efnb2 (ephrin B2): is active in, IBA; ISO; IEA
- Efnb3 (ephrin B3): is active in, IDA (part of hippocampal mossy fiber to CA3 synapse) PMID:16571754; IBA
- Epha4 (Eph receptor A4): is active in, IDA (part of Schaffer collateral - CA1 synapse) PMID:18410519; IDA (part of glutamatergic synapse; part of dorsal plus ventral thalamus) PMID:18410519; IDA (part of glutamatergic synapse; part of neocortex) PMID:18410519; IDA (part of glutamatergic synapse; part of hippocampal formation) PMID:18410519; 4 more
- Ephb2 (Eph receptor B2): is active in, IDA (part of glutamatergic synapse; part of dorsal plus ventral thalamus) PMID:18410519; IDA (part of glutamatergic synapse; part of hippocampal formation) PMID:18410519; IEP (part of glutamatergic synapse; part of dorsal plus ventral thalamus) PMID:18410519; IEP (part of glutamatergic synapse; part of hippocampal formation) PMID:18410519
- Erbb2 (erb-b2 receptor tyrosine kinase 2): is active in, IDA (part of spinal cord) PMID:24803543
- Erbb4 (erb-b2 receptor tyrosine kinase 4): is active in, IDA (part of GABA-ergic synapse; part of hippocampal formation) PMID:20393464; IDA (part of spinal cord) PMID:24803543
- Fbxo45 (F-box protein 45): located in, ISS; IEA; ISO
- Flrt2 (fibronectin leucine rich transmembrane protein 2): is active in, IDA (part of glutamatergic synapse; part of hippocampal formation) PMID:34744626
- Flrt3 (fibronectin leucine rich transmembrane protein 3): located in, EXP PMID:30792275; IEA; ISO
- Fmr1 (fragile X messenger ribonucleoprotein 1): located in, EXP PMID:19193898; EXP PMID:27770568; IEA
- Fxyd6 (FXYD domain-containing ion transport regulator 6): is active in, EXP (part of glutamatergic synapse; part of hippocampal formation) PMID:24413018; EXP (part of glutamatergic synapse; part of striatum) PMID:24413018; IDA (part of glutamatergic synapse; part of hippocampal formation) PMID:24413018; IDA (part of glutamatergic synapse; part of striatum) PMID:24413018; 2 more
- Gabbr1 (gamma-aminobutyric acid type B receptor subunit 1): is active in, ISO; IEA | located in, IDA (part of CNS neuron (sensu Vertebrata); part of hippocampus CA1) PMID:20400944
- Gabrr1 (gamma-aminobutyric acid type A receptor subunit rho 1): is active in, IDA (part of glutamatergic synapse; part of retina) PMID:23583111
- Glra3 (glycine receptor, alpha 3 subunit): is active in, IDA (part of glycinergic synapse; part of brainstem) PMID:26851771; IMP (part of glycinergic synapse; part of brainstem) PMID:26851771
- Gnao1 (guanine nucleotide binding protein, alpha O): is active in, IDA (part of parallel fiber to Purkinje cell synapse) PMID:34248508; IDA (part of glutamatergic synapse; part of cerebellum) PMID:34248508; IDA (part of GABA-ergic synapse; part of cerebellum) PMID:34248508
- Gnb5 (guanine nucleotide binding protein (G protein), beta 5): is active in, IDA (part of hippocampal formation) PMID:21766168; IDA (part of striatum) PMID:21766168; IDA (part of hippocampal formation) PMID:23804514
- Gpr151 (G protein-coupled receptor 151): is active in, IDA (part of midbrain) PMID:32098843
- Gpr158 (G protein-coupled receptor 158): located in, EXP PMID:36979415; IEA
- Grik1 (glutamate receptor, ionotropic, kainate 1): is active in, IBA; ISO | located in, IDA (part of surface ectodermal cell; part of substantia gelatinosa) PMID:11985817; IDA (part of surface ectodermal cell; part of substantia gelatinosa) PMID:14724198
- Grik2 (glutamate receptor, ionotropic, kainate 2 (beta 2)): is active in, IBA | located in, IDA (part of CNS neuron (sensu Vertebrata); part of accumbens nucleus) PMID:11985817; IDA (part of surface ectodermal cell; part of substantia gelatinosa) PMID:14724198
- Grik3 (glutamate receptor, ionotropic, kainate 3): is active in, IBA; ISO
- Grik4 (glutamate receptor, ionotropic, kainate 4): is active in, IDA (part of hippocampal mossy fiber to CA3 synapse) PMID:12954862; IBA; ISO | located in, IDA (part of glutamatergic neuron; part of hippocampus CA3) PMID:12954862; IEA
- Grik5 (glutamate receptor, ionotropic, kainate 5 (gamma 2)): is active in, IDA (part of hippocampal mossy fiber to CA3 synapse) PMID:12954862; IBA; ISO | located in, IDA (part of glutamatergic neuron; part of hippocampus CA3) PMID:12954862; IEA
- Grin2a (glutamate receptor, ionotropic, NMDA2A (epsilon 1)): is active in, ISO | located in, IDA PMID:16157280; ISO; IEA
- Grin2b (glutamate receptor, ionotropic, NMDA2B (epsilon 2)): is active in, ISO | located in, IDA PMID:16157280; ISO; IEA
- Grin2d (glutamate receptor, ionotropic, NMDA2D (epsilon 4)): located in, ISO; IEA
- Gripap1 (GRIP1 associated protein 1): is active in, IBA | located in, ISO
- Grm3 (glutamate receptor, metabotropic 3): is active in, IDA (part of glutamatergic synapse; part of dorsal plus ventral thalamus) PMID:11591452; IDA (part of glutamatergic synapse; part of hippocampal formation) PMID:11591452; IDA (part of glutamatergic synapse; part of caudate-putamen) PMID:11591452 | located in, IDA PMID:11591452
- Grm7 (glutamate receptor, metabotropic 7): is active in, ISO | located in, IDA PMID:12065412; ISO
- Htr1b (5-hydroxytryptamine (serotonin) receptor 1B): is active in, IDA (part of serotonergic synapse; part of hypothalamus) PMID:10234032
- Igsf21 (immunoglobulin superfamily, member 21): is active in, IBA | located in, IDA PMID:28864826
- Kcna1 (potassium voltage-gated channel, shaker-related subfamily, member 1): is active in, ISO | located in, ISS; IEA; ISO
- Kcna2 (potassium voltage-gated channel, shaker-related subfamily, member 2): is active in, ISO; IEA | located in, EXP PMID:21233214; IEA
- Kcnc1 (potassium voltage gated channel, Shaw-related subfamily, member 1): is active in, IBA; ISO; IEA | located in, ISS; IEA
- Kcnc2 (potassium voltage gated channel, Shaw-related subfamily, member 2): is active in, IBA; ISO | located in, IDA PMID:10531438; IEA
- Kcnc3 (potassium voltage gated channel, Shaw-related subfamily, member 3): is active in, IBA; ISO | located in, EXP PMID:26997484; IEA
- Kcnc4 (potassium voltage gated channel, Shaw-related subfamily, member 4): is active in, IBA; ISO
- Kcnh1 (potassium voltage-gated channel, subfamily H (eag-related), member 1): is active in, ISO | located in, EXP PMID:25556795; IEA; ISO
- Kcnj3 (potassium inwardly-rectifying channel, subfamily J, member 3): is active in, IDA (part of parallel fiber to Purkinje cell synapse) PMID:19558451 | located in, IEA
- Kcnj6 (potassium inwardly-rectifying channel, subfamily J, member 6): is active in, IDA (part of parallel fiber to Purkinje cell synapse) PMID:19558451
- Kcnj9 (potassium inwardly-rectifying channel, subfamily J, member 9): is active in, IDA (part of parallel fiber to Purkinje cell synapse) PMID:19558451 | located in, IEA
- Kctd12 (potassium channel tetramerisation domain containing 12): is active in, IDA PMID:33913808; ISO | located in, IDA (part of CNS neuron (sensu Vertebrata); part of hippocampus CA1) PMID:20400944; IEA
- Kctd12b (potassium channel tetramerisation domain containing 12b): is active in, IDA PMID:33913808 | located in, IEA
- Kctd16 (potassium channel tetramerisation domain containing 16): is active in, ISO | located in, IDA (part of CNS neuron (sensu Vertebrata); part of hippocampus CA1) PMID:20400944; IEA
- Kctd8 (potassium channel tetramerisation domain containing 8): is active in, IDA PMID:33913808 | located in, IEA
- L1cam (L1 cell adhesion molecule): is active in, IDA (part of Schaffer collateral - CA1 synapse) PMID:16537644; IDA (part of glutamatergic synapse; part of hippocampal formation) PMID:16537644 | located in, IDA PMID:16537644
- Lrfn3 (leucine rich repeat and fibronectin type III domain containing 3): located in, IEA; ISO
- Mpp4 (membrane protein, palmitoylated 4 (MAGUK p55 subfamily member 4)): located in, IDA PMID:15914641; IDA (part of photoreceptor cell; part of retina outer plexiform layer) PMID:16520334
- Napa (N-ethylmaleimide sensitive fusion protein attachment protein alpha): located in, ISO; IEA
- Napepld (N-acyl phosphatidylethanolamine phospholipase D): is active in, IDA (part of hypothalamus) PMID:24346263
- Nectin1 (nectin cell adhesion molecule 1): located in, EXP PMID:11827984; IEA
- Nlgn2 (neuroligin 2): located in, EXP PMID:19859968; IEA; ISO
- Nrxn1 (neurexin I): is active in, IDA (part of Schaffer collateral - CA1 synapse) PMID:19036990; IDA (part of glutamatergic synapse; part of hippocampal formation) PMID:19036990; IMP (part of Schaffer collateral - CA1 synapse) PMID:19036990; IMP (part of glutamatergic synapse; part of hippocampal formation) PMID:19036990; 2 more | located in, IDA PMID:12827191; IDA (part of hippocampal pyramidal neuron) PMID:19036990; IDA (part of CA1 stratum radiatum) PMID:19036990; EXP PMID:21410790; 3 more
- Nrxn2 (neurexin II): located in, ISS; IEA; ISA PMID:12827191
- Nrxn3 (neurexin III): located in, EXP PMID:34135511; ISS; IEA; ISA PMID:12827191
- Otof (otoferlin): located in, EXP PMID:17055430; IEA
- Pcdh17 (protocadherin 17): is active in, IDA (part of glutamatergic synapse; part of striatum) PMID:23684785; IDA (part of GABA-ergic synapse; part of globus pallidus) PMID:23684785; IEP (part of glutamatergic synapse; part of striatum) PMID:23684785; IEP (part of GABA-ergic synapse; part of globus pallidus) PMID:23684785
- Pde2a (phosphodiesterase 2A, cGMP-stimulated): located in, IDA PMID:19506089
- Pi4k2a (phosphatidylinositol 4-kinase type 2 alpha): located in, IDA PMID:21998198; IEA
- Podxl (podocalyxin-like): is active in, IDA (part of glutamatergic synapse; part of hippocampal formation) PMID:20706633
- Prrt2 (proline-rich transmembrane protein 2): is active in, IDA (part of forebrain) PMID:27052163; IDA (part of hippocampal formation) PMID:27052163; IEP (part of forebrain) PMID:27052163; IEP (part of hippocampal formation) PMID:27052163; 4 more | located in, IDA PMID:27052163; IDA PMID:29056747; IEA
- Ptprd (protein tyrosine phosphatase receptor type D): is active in, IDA (part of glutamatergic synapse; part of retina) PMID:29024665; IDA (part of glutamatergic synapse; part of hippocampal formation) PMID:32347567; IMP (part of glutamatergic synapse; part of hippocampal formation) PMID:32347567 | located in, IEA
- Ptprs (protein tyrosine phosphatase receptor type S): is active in, IDA (part of glutamatergic synapse; part of hippocampal formation) PMID:21262467; ISO | located in, IEA
- Rac1 (Rac family small GTPase 1): is active in, IDA (part of hippocampal formation) PMID:34269176
- Rgs7 (regulator of G protein signaling 7): is active in, IDA (part of hippocampal formation) PMID:23804514
- Rgs7bp (regulator of G-protein signalling 7 binding protein): is active in, IDA (part of striatum) PMID:18094251
- Rgs9 (regulator of G-protein signaling 9): is active in, IDA (part of striatum) PMID:18094251
- Rims1 (regulating synaptic membrane exocytosis 1): is active in, IBA | located in, ISS; IEA; ISO
- Scn2a (sodium channel, voltage-gated, type II, alpha): is active in, IDA (part of glutamatergic synapse; part of cerebellum) PMID:22528969
- Scrib (scribbled planar cell polarity): colocalizes with, ISS; IEA; ISO
- Septin7 (septin 7): is active in, IDA (part of cerebellum) PMID:11064363; IDA (part of hippocampal formation) PMID:11064363
- Slc1a2 (solute carrier family 1 (glial high affinity glutamate transporter), member 2): is active in, IEA; ISO | located in, ISO
- Slc1a6 (solute carrier family 1 (high affinity aspartate/glutamate transporter), member 6): is active in, IDA (part of glutamatergic synapse; part of cochlea) PMID:23049999
- Slc1a7 (solute carrier family 1 (glutamate transporter), member 7): is active in, IDA (part of glutamatergic synapse; part of cochlea) PMID:23049999
- Slc4a8 (solute carrier family 4 (anion exchanger), member 8): is active in, IDA (part of glutamatergic synapse; part of hippocampal formation) PMID:21593314; IEP (part of glutamatergic synapse; part of hippocampal formation) PMID:21593314 | located in, IDA (part of brain) PMID:21593314
- Slc5a7 (solute carrier family 5 (choline transporter), member 7): located in, IMP PMID:15173594; ISS; IEA; ISO
- Slc6a2 (solute carrier family 6 (neurotransmitter transporter, noradrenalin), member 2): is active in, IBA; ISO; IEA
- Snap25 (synaptosomal-associated protein 25): is active in, ISO | located in, IDA (part of ribbon synapse) PMID:24680688; IEA
- Stx1b (syntaxin 1B): located in, IC (part of cerebral cortex neuron; part of axon); ISO
- Stx3 (syntaxin 3): located in, IDA (part of retinal bipolar neuron) PMID:24680688; IDA (part of retina outer plexiform layer) PMID:24680688; IDA (part of ribbon synapse) PMID:24680688
- Syap1 (synapse associated protein 1): located in, IDA PMID:27344443; IEA
- Syp (synaptophysin): located in, IDA (part of cochlear outer hair cell; part of organ of Corti) PMID:15328414; IDA PMID:19506089
- Syt1 (synaptotagmin I): is active in, IEA; ISO | located in, IDA PMID:15197251
- Syt7 (synaptotagmin VII): is active in, ISO | located in, IDA PMID:11395007; IEA
- Tenm2 (teneurin transmembrane protein 2): located in, EXP PMID:30792275; IEA
- Unc13a (unc-13 homolog A): is active in, IBA | located in, ISS; IEA; ISO
- Unc13c (unc-13 homolog C): is active in, IBA | located in, IEA
- Zdhhc17 (zinc finger, DHHC domain containing 17): located in, ISS; IEA; ISO
- Znrf2 (zinc and ring finger 2): located in, ISS; IEA

Genes annotated directly: is active in, ISO (40):
Abcc8 Adra1a Aph1a Atp1a3 Ca14 Cacna1c Chrm2 Chrm3 Chrm4 Cntnap2 Drd4 Exoc3 Gabbr2 Glra1 Gria1 Gria3 Htr1a Htr3a Htr7 Igsf8 Kcna3 Kcnq5 Lsamp Marcks Marcksl1
Ncam1 Ngfr Npy1r Oprm1 P2rx3 Ppfia2 Psen2 Scn11a Scn1a Sdc2 Slc22a2 Slc6a1 Slc6a5 Slc6a7 Trpc1

Genes annotated directly: located in, ISO (18):
- Picalm (phosphatidylinositol binding clathrin assembly protein)
- Septin3 (septin 3)
- Napb (N-ethylmaleimide sensitive fusion protein attachment protein beta)
- Fosl1 (fos-like antigen 1)
- Apbb1 (amyloid beta precursor protein binding family B member 1)
- Snap91 (synaptosomal-associated protein 91)
- Grip1 (glutamate receptor interacting protein 1)
- Grin3b (glutamate receptor, ionotropic, NMDA3B)
- Dlg1 (discs large MAGUK scaffold protein 1)
- Gabra6 (gamma-aminobutyric acid type A receptor subunit alpha 6)
- Grm8 (glutamate receptor, metabotropic 8)
- Grm1 (glutamate receptor, metabotropic 1)
- P2rx2 (purinergic receptor P2X, ligand-gated ion channel, 2)
- Cask (calcium/calmodulin dependent serine protein kinase)
- Hip1 (huntingtin interacting protein 1)
- Adora3 (adenosine A3 receptor)
- Ache (acetylcholinesterase)
- Epn1 (epsin 1)

Genes annotated directly: is active in, ISO; IEA (17):
Slc6a11, Scn10a, Ncstn, Psen1, Gabra5, Gpc4, Oprk1, Chrm1, Lpar1, Slc6a4, Slc6a3, Htr2a, Oprd1, Psenen, Kcnj11, Casr, Slc6a9

Genes annotated directly: located in, ISS; ISO (4):
Erc2, Gper1, Nptn, Pick1

Genes annotated directly: is active in, ISO | located in, ISO; IEA (5):
Adora1, Adora2a, Atp2b3, Grm2, Stx1a

Genes annotated directly: located in, IEA (4):
Gad2, Il31ra, Lrrc4b, Pcdh8

Genes annotated directly: is active in, IBA (4):
- Unc13b (unc-13 homolog B)
- Rims2 (regulating synaptic membrane exocytosis 2)
- Rab3gap2 (RAB3 GTPase activating protein subunit 2)
- Rims3 (regulating synaptic membrane exocytosis 3)

Genes annotated directly: is active in, ISO | located in, ISO (4):
Grin1, Snph, Kcna4, Gria2

Further genes annotated to more specific terms (64):
- Adra2a (adrenergic receptor, alpha 2a)
- Afdn (afadin, adherens junction formation factor)
- Ap2b1 (adaptor-related protein complex 2, beta 1 subunit)
- Ap2m1 (adaptor-related protein complex 2, mu 1 subunit)
- Ap2s1 (adaptor-related protein complex 2, sigma 1 subunit)
- Apba1 (amyloid beta precursor protein binding family A member 1)
- Atp2b4 (ATPase, Ca++ transporting, plasma membrane 4)
- C1qa (complement component 1, q subcomponent, alpha polypeptide)
- C1qb (complement component 1, q subcomponent, beta polypeptide)
- C1qc (complement component 1, q subcomponent, C chain)
- Cacna1a (calcium channel, voltage-dependent, P/Q type, alpha 1A subunit)
- Cacna1d (calcium channel, voltage-dependent, L type, alpha 1D subunit)
- Cacna1h (calcium channel, voltage-dependent, T type, alpha 1H subunit)
- Cacna2d1 (calcium channel, voltage-dependent, alpha2/delta subunit 1)
- Cacna2d2 (calcium channel, voltage-dependent, alpha 2/delta subunit 2)
- Cacna2d3 (calcium channel, voltage-dependent, alpha2/delta subunit 3)
- Canx (calnexin)
- Cdh10 (cadherin 10)
- Celsr3 (cadherin, EGF LAG seven-pass G-type receptor 3)
- Clta (clathrin light chain A)
- Cltb (clathrin light chain B)
- Cltc (clathrin heavy chain)
- Cplx3 (complexin 3)
- Ctbp1 (C-terminal binding protein 1)
- Ctnna2 (catenin alpha 2)
- Cyth1 (cytohesin 1)
- Dgki (diacylglycerol kinase, iota)
- Dnajc6 (DnaJ heat shock protein family (Hsp40) member C6)
- Dnm1 (dynamin 1)
- Dnm1l (dynamin 1-like)
- Flot2 (flotillin 2)
- Fzd3 (frizzled class receptor 3)
- Gabra2 (gamma-aminobutyric acid type A receptor subunit alpha 2)
- Gabra3 (gamma-aminobutyric acid type A receptor subunit alpha 3)
- Gabrb1 (gamma-aminobutyric acid type A receptor subunit beta 1)
- Gabrb2 (gamma-aminobutyric acid type A receptor subunit beta 2)
- Gpm6a (glycoprotein m6a)
- Gria4 (glutamate receptor, ionotropic, AMPA4 (alpha 4))
- Grm4 (glutamate receptor, metabotropic 4)
- Hcn1 (hyperpolarization activated cyclic nucleotide gated potassium channel 1)
- Itga3 (integrin alpha 3)
- Kcnj8 (potassium inwardly-rectifying channel, subfamily J, member 8)
- Kcnma1 (potassium large conductance calcium-activated channel, subfamily M, alpha member 1)
- Lpar2 (lysophosphatidic acid receptor 2)
- Nrg1 (neuregulin 1)
- Ntm (neurotrimin)
- Ntng1 (netrin G1)
- Ntng2 (netrin G2)
- P2rx1 (purinergic receptor P2X, ligand-gated ion channel, 1)
- P2ry1 (purinergic receptor P2Y, G-protein coupled 1)
- P2ry2 (purinergic receptor P2Y, G-protein coupled 2)
- P2ry4 (pyrimidinergic receptor P2Y, G-protein coupled, 4)
- Phb1 (prohibitin 1)
- Pip5k1c (phosphatidylinositol-4-phosphate 5-kinase, type 1 gamma)
- Ryk (receptor-like tyrosine kinase)
- Scn8a (sodium channel, voltage-gated, type VIII, alpha)
- Stx11 (syntaxin 11)
- Stx19 (syntaxin 19)
- Stx2 (syntaxin 2)
- Stxbp1 (syntaxin binding protein 1)
- Stxbp5 (syntaxin binding protein 5 (tomosyn))
- Syt11 (synaptotagmin XI)
- Tenm3 (teneurin transmembrane protein 3)
- Vdac1 (voltage-dependent anion channel 1)

Identifier: GO:0042734
Synonyms: pre-synaptic membrane; presynaptic plasma membrane
Parent terms: is a synaptic membrane; part of presynapse
Child terms with annotated genes: presynaptic active zone membrane (76); presynaptic endocytic zone membrane (13); extrinsic component of presynaptic membrane (18)
